Organism: Homo sapiens
Source: ChEA3 tissue library, liver
Content: genes co-expressed with the factor in samples of this tissue

Co-expressed genes (300):
ZNF793, RP11-307A17.2, NANOG, ZNF347, CHST6, ZNF713, LRRC74B, RPS6KA5, ZNF829, OR7D2, ZNF506, ZNF101, ZBTB8B, SLC35E3, FAM227A, AC073065.3, CCDC122, BCAS4, C2orf81, NOS1, ZNF891, ZNF8, SAG, RP11-586D19.1, TMEM236,
DRAXIN, ADCY2, RP11-169L17.3, KIR3DX1, ZNF431, ZNF483, TSPAN10, NPFFR1, ZBTB8A, CYP4F8, MTRFR, SMAD2, ZNF766, PPP5D1P, KCNA7, C8orf34, ZNF43, RP11-648O15.1, ZNF283, ZNF383, MGAT4C, MORN3, SLC9A4, DISP2, SLC24A4,
HTN1, HELB, ZNF519, CTD-2554C21.2, MRPS17P1, ACOT11, CSPG4P12, TERB1, ZNF99, MCF2L2, KPNA5, ZNF708, RP5-1000K24.2, HINFP, ZNF714, MOBP, OPRD1, ZNF440, SRGAP3, LRRC57, CCDC30, RP11-229P13.2, OPHN1, RP11-386I23.1, ZNF791,
RP11-153M7.3, LDHAL6CP, SLC7A14, ZNF726, CFAP92, RP11-10O17.1, KIF6, ZNF556, ORC4, SPINK9, CHST12, CTD-2521M24.4, OLA1P3, ZNF716, AP4S1, AL023806.1, GSG1, RNFT2, ZNF774, PCDHA4, DLEU1, POU5F2, IZUMO2, XKR4, PDZD7,
CACNG8, ZNF200, EFCAB11, GLB1L3, ZNF665, ARL17B, RP11-15G8.1, MRPL42, TMEM182, ZNF554, CRYBB2P1, AK9, SSBP2, RP11-44D5.1, RP11-124D2.7, CFAP251, GUSBP3, FSIP2, USP8, AC010287.1, ATP9B, ASTN2, RP11-58E21.1, DMC1, ZC3H11D,
SLC14A2, SLC52A1, RP11-809N15.3, FGF13, INTU, RP4-701O16.5, ZNF549, RP11-226E21.4, PCDHA9, ZNF850, XRCC2, SANBR, C4orf36, SLC36A2, WTIP, ZSCAN30, ODF2L, AC007040.11, ZNF426, ZNF492, LINC02210, MBD5, ZNF620, RP11-9J18.1, FAM228B,
PSPN, ZFP82, ZNF26, GRAMD4P3, DDX50P1, MIPOL1, ZNF835, SPC25, HRH4, ASB18, CLEC3A, ATCAY, TBC1D8B, RP11-483G21.3, ZNF571, CYB5R5, RAD51D, AGO3, RP11-402K9.1, EYS, CFAP97D1, ELOCP33, NOPCHAP1, NEK5, RP11-617J18.1,
ATP1A4, MEIOC, RBM22P2, ACBD7, TMEM213, WDR93, ZNF555, FAM241A, ANKRD36B, RASEF, RP11-153I24.5, PCDH11X, SMG1P5, ZNF91, RGMA, SCN3B, ZKSCAN3, KIAA2012, LRRC36, PLEKHD1, GSTO2, CDKL5, ZNF568, AL049794.1, REXO1L1P,
TCF23, HNRNPA1P54, C1orf167, ZNF430, ICA1L, SHISA9, GYG2P1, RP5-1063M23.3, RP1L1, ZNF529, NME7, TCEANC2, RPAP2, WDPCP, GK5, ZNF544, CFAP107, ADGRD2, MRLN, ZNF445, ST8SIA5, CTD-2206N4.4, AC008072.1, MDS2, ZNF85,
KCNC4, TRIM13, LINC02898, EFCAB3, MTND4P30, AC004813.1, RP11-270M14.1, MDM4, ANKRD36, MAPKAPK5, NPAP1, CIMIP5, PUS7L, TMEM67, MYCBPAP, NMNAT1, ADAMTSL3, AC009967.3, CYSLTR1, CCDC90B, DNAL1, AFG2A, SLC60A2, ZNF490, ZIK1P1,
TLCD3B, RP11-849H4.2, MAB21L3, CCDC144BP, DDX25, PEAK1, P2RX5-TAX1BP3, TMEM212, STPG1, EIF4E, ANKRD36C, SLC19A4P, SHPRH, UNC80, DUSP28, ASB3, VPS13B, RP11-2I17.1, PACRGL, PNLIPRP1, SCAND2P, TBC1D32, NEDD4, HTN3, ATXN3,
CEP135, IZUMO1, CTD-2026D20.3, ZNF154, NOS2P3, POU5F1B, CDKAL1, RP5-961K14.2, ZNF585B, DNAH14, NIBAN3, RP11-455G16.1, GABPB2, ZNF480, MTCO1P25, ZNF233, LRRTM4, ZNF660, KLHL33, ZNF681, HMGB1P39, ZNF765, FBXL2, MMS22L, AP006285.1

Transcription factor: ZNF382 (zinc finger protein 382)
